Organism: Mus musculus
Source: miEAA, MNDR mature

microRNAs (1):
mmu-miR-7a-2-3p

microRNA set: cancer
